# clearance of foreign intracellular DNA (GO:0044355)

Organism: Homo sapiens
Source: miEAA, GO Annotations indirect mature

microRNAs (21):
- hsa-let-7a-3p
- hsa-miR-122-5p
- hsa-miR-1307-3p
- hsa-miR-143-5p
- hsa-miR-1976
- hsa-miR-212-5p
- hsa-miR-3135b
- hsa-miR-3652
- hsa-miR-378a-5p
- hsa-miR-4430
- hsa-miR-4638-5p
- hsa-miR-4757-5p
- hsa-miR-504-3p
- hsa-miR-519d-5p
- hsa-miR-640
- hsa-miR-6744-3p
- hsa-miR-6790-3p
- hsa-miR-6821-3p
- hsa-miR-6843-3p
- hsa-miR-6848-3p
- hsa-miR-6878-3p
